multiple epiphyseal dysplasia 2
Homo sapiens, Alliance of Genome Resources disease annotations

A multiple epiphyseal dysplasia due to collagen 9 anomaly that has material basis in heterozygous mutation in the COL9A2 gene on chromosome 1p34.

Identifier: DOID:0070298
Synonyms: EDM2
Parent terms: is a autosomal dominant disease; is a multiple epiphyseal dysplasia due to collagen 9 anomaly
Evidence codes: IAGP association of genotype and phenotype

Associated genes (1):
- COL9A2 (collagen type IX alpha 2 chain): implicated, IAGP
